Organism: Xenopus laevis
Source: Alliance of Genome Resources disease annotations
Evidence codes: IEA electronic annotation

Associated genes (2):
- slc5a7.S (solute carrier family 5 (sodium/choline cotransporter), member 7 S homeolog): implicated via orthology, IEA based on SLC5A7 (Hsa)
- slc5a7.L (solute carrier family 5 (sodium/choline cotransporter), member 7 L homeolog): implicated via orthology, IEA based on SLC5A7 (Hsa)

Disease: autosomal dominant distal hereditary motor neuronopathy 7
An autosomal dominant distal hereditary motor neuronopathy that is characterized by slowly progressive distal atrophy and weakness affecting first the upper limbs and later the lower limbs and vocal cord paresis and that has material basis in heterozygous mutation in the SLC5A7 gene on 2q12.3.
Identifier: DOID:0111199
Synonyms: dHMN7; DHMN7A; DHMNVP; DHMNVPy; distal hereditary motor neuronopathy, Harding type VIIA; distal hereditary motor neuronopathy type 7
Parent terms: is a autosomal dominant distal hereditary motor neuronopathy; is a motor peripheral neuropathy; is a Vocal Cord Paralysis
